sodium:sulfate symporter activity
Danio rerio, Gene Ontology annotations

Enables the transfer of a solute or solutes from one side of a membrane to the other according to the reaction: sulfate(out) + Na+(out) = sulfate(in) + Na+(in).

Identifier: GO:0015382
Synonyms: sodium:sulphate symporter activity
Parent terms: is a secondary active sulfate transmembrane transporter activity; is a solute:sodium symporter activity
Aspect: molecular function
Evidence codes: IDA direct assay

Genes annotated directly (1):
- slc13a1 (solute carrier family 13 member 1): enables, IDA PMID:18544660
